Organism: Drosophila melanogaster
Source: FlyEnrichr library Anatomy GeneRIF
Set type: genes linked to the term through PubMed papers that mention both

Genes (23):
- Fhos (Formin homology 2 domain containing)
- Xbp1 (X box binding protein-1)
- e (ebony)
- tei (teiresias)
- Rok (Rho kinase)
- drd (drop dead)
- Egfr (Epidermal growth factor receptor)
- ci (cubitus interruptus)
- spg (sponge)
- crb (crumbs)
- Hph (HIF prolyl hydroxylase)
- tyn (trynity)
- mir-190 (mir-190 stem loop)
- lov (jim lovell)
- glob1 (globin 1)
- esg (escargot)
- Prp19 (Pre-RNA processing factor 19)
- serp (serpentine)
- bnl (branchless)
- Lk (Leucokinin)
- btl (breathless)
- sano (serrano)
- sima (similar)

Gene set: tracheal system
